# PMC7195802-12885 2020 6898 MOESM1 ESM.xlsx-Diff Data UP-Annotation

Organism: Homo sapiens
Source: Enrichr library Rummagene signatures
Set type: gene sets mined from supplementary tables of open-access papers
Resource: https://rummagene.com/

Labelled up (481):
ABCA13, ABCD3, ABHD2, ABI2, ACAD11, ADIPOR2, ADPGK, AFAP1, AFDN, AFF4, AIF1L, AIFM2, AKAP12, AKR1C1, AKR1C2, AKR1C3, AKR1C4, AKT3, ALG5, ALKBH6, ANKIB1, ANKRD27, ANO2, ANXA3, AP1S2,
AP3M1, APH1B, APPL1, ARCN1, ARFGAP3, ARHGEF39, ARL2BP, ARRB1, ARSJ, ASAP1, ASF1B, ASIC1, ASXL2, ATAD1, ATF2, ATL3, ATP2C1, ATP6V1B2, ATP7B, ATP9A, AUTS2, AVL9, B4GALT4, BHLHE41, BICD2,
BICDL1, BIK, BIRC5, BMP6, BNC2, BTF3L4, CAB39L, CADM1, CALD1, CAMK2N2, CAPRIN1, CARHSP1, CARNMT1, CAV1, CBFB, CBY1, CCDC191, CCDC32, CCDC34, CCN1, CCNY, CD46, CDC27, CDC42BPA, CDH1,
CDH2, CDK14, CDKAL1, CEACAM21, CEP19, CEP72, CGN, CHEK1, CHEK2, CHMP2B, CHMP7, CHN1, CHST7, CITED2, CKMT1A, CKMT1B, CLCN4, CLIC3, CLSTN1, CNTRL, COPS8, CPA4, CPT1C, CRABP2, CREBL2,
CRIP2, CRMP1, CT45A1, CT45A10, CT45A2, CT45A3, CT45A5, CT45A6, CT45A7, CT45A8, CT45A9, CYBRD1, DCAF6, DDAH1, DDAH2, DENND1A, DENND5B, DEPDC1, DHTKD1, DICER1, DIS3L2, DLG5, DMKN, DNAJB6, DNAJC18,
DNAJC6, DPCD, DPH3, DPH3P1, DYNLL2, DZIP3, EFNA1, ELOVL6, EML1, ENTPD7, ERGIC1, ERGIC2, ERO1A, FAM13B, FAM13C, FAM167B, FAM216A, FAM227A, FAM229B, FAM3C, FAXC, FBLIM1, FBXO2, FDX1, FGFR1,
FGFR1OP2, FGFR2, FHL1, FJX1, FNDC3A, FOXP1, FSD1, FUT4, GABARAP, GABARAPL1, GABARAPL3, GABRB3, GADD45B, GALNT2, GALNT7, GAS1, GCNT2, GDAP1, GET1, GFPT1, GGPS1, GLB1L, GLS, GNG4, GPHN,
GPR180, GRB10, GSKIP, GSTT2, GSTT2B, GXYLT1, H2AC12, H2AC4, H2AC8, H2BC11, H3C13, H3C14, H3C15, H3C2, H4C1, H4C11, H4C12, H4C13, H4C14, H4C15, H4C16, H4C2, H4C3, H4C4, H4C5,
H4C6, H4C8, H4C9, HABP4, HACD4, HAS2, HCCS, HDAC6, HEXIM2, HHAT, HMGA2, HMGCR, HMMR, HNF4A, HOXC11, HPD, HSP90AA1, HSP90AA4P, HYCC1, IER3IP1, IFT22, IGF1R, IKBKG, IMMP2L, INA,
INPP5A, IPO11, ITGB1BP1, ITGB8, ITPR1, KCNJ12, KCNJ18, KCNK3, KCTD10, KDELR3, KIAA0825, KIF3C, KLF3, KLHL12, KLHL7, KNSTRN, LBH, LCN10, LCN6, LIFR, LIMCH1, LIMK2, LMAN2L, LNPK, LONRF1,
LOX, LRRC3, LRRC49, LZIC, LZTFL1, MAB21L4, MAN2A1, MAPK1, MAPK8IP2, MAPK9, MARCHF6, MBOAT2, MCF2L, MCM6, MET, METTL21A, MFAP2, MGAT4A, MIS18A, MITF, MLEC, MPI, MSMO1, MTMR12, MTMR2,
MYBL1, MYL6B, MYO1A, MYO1E, MYO5A, MYT1L, MZT1, NAA38, NAT14, NAV2, NCALD, NECAP2, NECTIN2, NEDD4, NEDD9, NEK11, NFIA, NIT1, NPHP1, NPHP3, NTN4, NUBPL, NUDT12, OLR1, OR2B6,
PAFAH1B3, PAIP1, PANX1, PATJ, PBX1, PBX3, PCSK1, PDE3B, PDXK, PHTF1, PIGA, PIMREG, PITPNA, PKP4, PLEKHA7, PMS1, PPEF1, PPFIA3, PPM1H, PPP1R15B, PRIM1, PRKAA2, PRKAG2, PRR3, PRUNE2,
PSENEN, PSMB9, PTBP3, PTOV1, PUDP, QKI, RAB23, RAB29, RAB5A, RABAC1, RAD51AP1, RALB, RARRES2, RASGEF1A, RASGRP3, RBM12, RCAN3, RDM1, REEP1, REPS2, RETREG1, RFC1, RGS19, RHEBL1, RIOX1,
RNASEH2A, ROCK2, RPGRIP1L, RPL31, RPUSD4, RRAGC, RSF1, RSU1, RTKN2, S100PBP, SAMD4A, SCARA3, SCOC, SDC1, SDC2, SEC11A, SEMA5A, SENP2, SEPTIN6, SEPTIN8, SERINC1, SERP1, SERPINE1, SERPINI1, SFMBT1,
SGMS1, SHMT1, SIRAL2, SKIDA1, SKP2, SLC12A2, SLC25A12, SLC33A2, SLC35F2, SLC35G2, SLC48A1, SLC6A6, SMARCA1, SMC1A, SMURF2, SNAP25, SNX13, SOX2, SPAG9, SPATA17, SPC24, SPTLC2, SQLE, ST6GALNAC6, ST7L,
STAU2, STK40, STMN3, STX17, STXBP6, STYX, STYXL1, SUPT3H, SUSD1, SV2B, SWI5, SYNC, SYNGR1, SYNRG, SYT17, SYT4, TADA3, TAGLN, TARDBP, TASOR, TBC1D19, TBCD, TCFL5, TENT4B, TESMIN,
TGFBI, TGFBR1, TINAGL1, TM4SF4, TMC7, TMEM106C, TMEM135, TMEM139, TMEM14A, TMEM234, TMEM245, TMEM35B, TMEM38B, TMEM45A, TMEM65, TMEM67, TMTC3, TNFRSF12A, TNNT1, TNNT2, TNXA, TNXB, TOGARAM2, TPK1, TRADD,
TRIM16, TRIM16L, TRIM36, TSC1, TSFM, TSHZ2, TTC3, TTC33, TUBB2A, TUBB3, TULP3, TWF1, UACA, UBAP2L, USP13, USP31, USP42, VPS26C, WASL, WDR1, WDR19, YIF1A, YPEL5, ZBTB3, ZFP36L1,
ZFYVE21, ZMYM3, ZMYM6, ZNF462, ZNF521, ZNF827

Study: PMC7195802
